FZD9
Homo sapiens, Harmonizome dataset Pathway Commons Protein-Protein Interactions

frizzled class receptor 9. Members of the 'frizzled' gene family encode 7-transmembrane domain proteins that are receptors for Wnt signaling proteins. The FZD9 gene is located within the Williams syndrome common deletion region of chromosome 7, and heterozygous deletion of the FZD9 gene may contribute to the Williams syndrome phenotype. FZD9 is expressed predominantly in brain, testis, eye, skeletal muscle, and kidney. [provided by RefSeq, Jul 2008] (NCBI Entrez Gene Database, 8326)

Link: http://www.ncbi.nlm.nih.gov/gene/8326
Set type: interacting protein
Association: protein-protein associations from low-throughput or high-throughput protein-protein interaction data
Measurement: association by data aggregation

Genes (30):
ARR3 ARRB1 ARRB2 CTNNB1 DACT1 DVL1 DVL2 DVL3 GNA11 GNA14 GNA15 GNAQ GNB1 GNB2 GNB3 GNB4 GNG10 GNG12 GNG13 GNG2 GNG3 GNG4 GNG5 GNG7 GNG8
MDFI SAG WNT1 WNT2 WNT7A
